Gene set: Mitochondrial Complex Ii Deficiency
Species: Homo sapiens
Database: Harmonizome dataset DisGeNET Gene-Disease Associations
Link: https://www.disgenet.org/browser/0/1/0/C1855008
Set type: disease
Association: gene-disease associations curated from genetic association studies
Measurement: genetic association by data aggregation from genome-wide association and other genetic association studies

Genes (8):
- HTT (huntingtin)
- SARDH (sarcosine dehydrogenase)
- SDHA (succinate dehydrogenase complex flavoprotein subunit A)
- SDHAF1 (succinate dehydrogenase complex assembly factor 1)
- SDHB (succinate dehydrogenase complex iron sulfur subunit B)
- SDHD (succinate dehydrogenase complex subunit D)
- SDS (serine dehydratase)
- SORD (sorbitol dehydrogenase)
